# hepatocellular carcinoma

Organism: Mus musculus
Source: miEAA, MNDR mature

microRNAs (47):
- mmu-let-7c-5p
- mmu-miR-181b-5p
- mmu-miR-717
- mmu-miR-101b-5p
- mmu-miR-365-3p
- mmu-miR-207
- mmu-miR-378a-3p
- mmu-miR-409-5p
- mmu-miR-192-5p
- mmu-miR-200b-3p
- mmu-miR-34b-3p
- mmu-miR-29b-2-5p
- mmu-miR-31-5p
- mmu-miR-101c
- mmu-miR-101b-3p
- mmu-miR-122-5p
- mmu-miR-101a-3p
- mmu-miR-101a-5p
- mmu-miR-883b-3p
- mmu-miR-100-5p
- mmu-miR-449a-5p
- mmu-miR-125a-5p
- mmu-miR-10b-5p
- mmu-miR-29a-5p
- mmu-miR-802-5p
- mmu-miR-125b-5p
- mmu-miR-21a-5p
- mmu-miR-29c-3p
- mmu-miR-376a-3p
- mmu-miR-199a-3p
- mmu-miR-191-5p
- mmu-miR-29c-5p
- mmu-miR-107-3p
- mmu-miR-709
- mmu-miR-200a-5p
- mmu-miR-29a-3p
- mmu-miR-182-5p
- mmu-miR-181d-5p
- mmu-miR-29b-3p
- mmu-miR-470-3p
- mmu-miR-29b-1-5p
- mmu-miR-204-5p
- mmu-miR-375-3p
- mmu-miR-98-5p
- mmu-miR-221-3p
- mmu-miR-135a-1-3p
- mmu-miR-493-3p
